Transcription factor: ZNF93 (zinc finger protein 93)
Species: Homo sapiens
Database: ChEA3 tissue library, prostate
Content: genes co-expressed with the factor in samples of this tissue

Co-expressed genes (300):
ZNF100, ZNF43, ZNF254, RP11-255H23.2, ZNF253, ZNF681, ZNF148, ZNF708, RO60, ZNF675, PGGT1B, ZNF678, ZNF85, ZNF107, SMARCC1, ZNF737, ZNF507, ZNF736, PHF3, ZNF260, ZNF480, SCAF11, ZNF738, PUS7L, USP37,
RC3H1, USF3, HYCC2, TET2, CCDC186, DOK6, KRABD5, CDC73, ALG10B, ZNF721, ZNF493, GPATCH2, PRR14L, ZGRF1, ODR4, XRN1, AFG2A, ZNF571, TMEM106B, ZNF430, ZNF880, PAXIP1, ZNF124, ZNF91, FAM20B,
ANGEL2, INO80D, ZNF141, KANSL1L, CEP350, DNAJB14, AKAP9, PPP1R9A, ZNF595, MMAA, LCOR, PCDHB13, BRAF, POFUT3, B3GALNT2, ARID2, TPR, ZNF724, ZNF451, LMBR1, ZNF529, ZNF726, PEX1, RAB3IP, ZNF492,
AVL9, BRWD1, PLCB1, RP11-1E11.1, ZDHHC21, UBN2, UBA5, LCLAT1, REST, FRS2, GXYLT1, LATS1, ZNF92, BNIP3P27, REPS1, ICE2, TMEM87B, CCSER1, ZNF431, SENP6, ZBTB37, ACVR2B, ZNF33B, CRLF3, PGBD2,
KIAA0825, PPHLN1, DNAJC10, STAG1, TPTE, PAWR, ARL5A, MBTD1, ZNF268, ZNF98, ZNF551, ZBTB10, SMC1B, GOLGA2P5, GABPB1, ZNF654, TIGD1, NHLRC2, VPS36, FZD3, ZNF729, DYNAP, INTS6, SAR1B, HNRNPU,
TMEM168, ZNF850, ZFP30, ZNF714, TOR1AIP2, NUFIP2, RBM26, ZNF836, AP1AR, SMCHD1, USP6NL, ZNF789, USP47, NFX1, CCSAP, ZNF680, SLX4IP, UBXN7, GSTCD, SSX2B, LARP1B, RAB21, FZD5, GON4L, RANBP17,
ZFYVE16, UTP14C, MMS22L, TMEM170B, ZNF37A, RESF1, ZNF717, DIS3, CBX5, KAT6A, SLC25A40, ZNF568, MKLN1, GOLGB1, THUMPD1, ZNF320, ATP11B, USP15, UBXN2B, ZNF723, MRPL42, PDE12, SLAIN2, ZNF233, ZNF852,
N4BP2, ZNF429, ZFP28, HACE1, RP11-646I6.3, LNPEP, MDM2, USP34, METTL14, PAIP2B, FNIP1, CENPC, TOP2B, BEST3, AKAP11, PCDHB8, FRK, TAOK1, LCORL, JMY, RAB33B, CEP83, NUP50, ZNF829, SSX2,
GFPT1, KIAA1143, B4GALNT2, APC, TLK1, POU5F2, ARHGAP28, ZNF701, CCDC148, ZNF519, ZBTB41, ZNF676, ZNG1A, RNF169, KRAS, GPALPP1, ZNF470, ZNF197, KDM7A, MGA, TMF1, ZNF207, RNF138, MTPAP, ZNF799,
ZNF573, SHPRH, MARCHF6, TRIM36, EXPH5, CEP97, NSUN3, ZNF585A, GABRB2, PHF14, ZNF121, SCARB2, ADAM32, ZNF616, SERPINA10, STRN, THAP5, ATAD5, ZNF506, KATNAL2, NXNL2, ZNF562, ZNF81, TPH2, PUS10,
MOB1B, ZNF782, LIMS1, MAP3K2, CCP110, ZNF667, TET3, RALGPS2, ZNF606, CTD-2554C21.2, MATR3, TRPM7, MIOS, PTH2R, PHC3, ZNF716, ZNF33A, GMCL1, TEX9, UCHL5, MCM9, ATAD2B, USP45, SPATA31C2, PPM1D,
SP3, ZNF280D, MCPH1, CNOT4, NFXL1, ZNF136, SPCS3, DCAF17, EIF4E, FBXL3, FBXO25, ZNF587B, CLASP2, SCAF8, SNX13, CLN5, APPL1, SOS1, PCM1, NOPCHAP1, RP11-226E21.4, ELF2, CR769776.3, PAPOLG, GPR18
